Gene set: C syndrome
Species: Homo sapiens
Database: Enrichr library Rare Diseases GeneRIF ARCHS4 Predictions
Set type: genes associated with a disease
Resource: https://www.ncbi.nlm.nih.gov/gene/about-generif

Genes (200):
GAA, GTF3C1, ARFGAP1, MAPKAPK2, TMEM259, MAP3K6, LRP10, NUCB1, NOMO1, DVL3, ARHGEF17, HNRNPUL1, GAK, AFF4, SEC61A1, RXRA, LAMC1, MYO1C, ZDHHC5, KHNYN, ADCY6, CEP170B, DIDO1, LAMB2, FOSL2,
TAOK2, SLC38A10, NDST1, WDR81, INF2, TNS3, ATN1, ABCD1, GCN1, MGAT1, HCFC1, ANO6, DAB2IP, LRP5, NCOR2, BCAR1, TNS1, UPF1, ZC3H7B, ABL1, TRIP10, NIBAN2, TJP2, DLST, TRIP12,
SMG5, SLC12A4, FURIN, STRN4, TBC1D2B, LRP1, PRRC2B, CNOT12, NPLOC4, MCM3AP, ACIN1, PLXNB2, SBF1, GBF1, OSBP, KMT2B, ASXL1, CDC42BPB, LTBP3, PLCB3, DAG1, GRINA, HUWE1, USP19, ARFGEF2,
ERGIC1, SH3PXD2A, KDM5C, FAM120A, CTNNA1, NAGLU, SBNO2, NUMA1, ATXN2L, SEPTIN9, CTNND1, CLCN7, TRIO, SKI, RP11-958N24.1, OGFR, PRPF8, PKD1P1, PPP1R12C, RP11-1212A22.1, H6PD, RAD23B, NOP9, KIF1C, AKT1,
VAV2, TNRC18, TCF20, PCNX3, LASP1, DYNC1H1, SYMPK, TBC1D9B, MPRIP, GANAB, AP3D1, EIF4G1, DNM2, BAG6, FLNA, RRBP1, AGPAT3, KIF13A, WNK1, UBR4, IGF2R, ARHGAP35, PIEZO1, PDXK, ACTN4,
TRAPPC10, ATRN, TFE3, CHPF2, BCL9L, TPCN1, RAI1, HTT, ATP13A3, NFE2L1, TNS2, TMEM127, LENG8, INPPL1, BLTP2, PTPN23, ARHGEF11, FNDC3B, INTS1, SNX33, GPR107, SRRM2, SRCAP, MYH9, APH1A,
CIC, SUPT6H, ABCC1, OGDH, NFIC, SLC4A2, SEC16A, TSPAN9, SDF4, MFN2, PHRF1, MGAT4B, ANKRD52, PPARD, COL18A1, IL13RA1, PLEKHM2, PRR12, ANAPC2, TMEM63B, DOT1L, CLPTM1, MINK1, CLUH, SCAF1,
CABIN1, CERS2, MOGS, ARHGEF10L, SPTBN1, CYFIP1, HDLBP, NID1, SLC39A7, CMTR1, TLN1, BAZ2A, NOTCH2, LAMP1, ZSWIM8, LAMB1, RPTOR, ERF, MAFK, FLII, TRRAP, ATP2A2, ITGB5, SCRIB, PRRC2A
